GO term: positive regulation of retinal ganglion cell axon guidance
Species: Danio rerio
Database: Gene Ontology annotations
Description: Any process that activates or increases the frequency, rate or extent of retinal ganglion cell axon guidance.
Identifier: GO:1902336
Synonyms: positive regulation of retinal ganglion cell axon pathfinding; up regulation of retinal ganglion cell axon guidance; up regulation of retinal ganglion cell axon pathfinding; up-regulation of retinal ganglion cell axon guidance; up-regulation of retinal ganglion cell axon pathfinding; upregulation of retinal ganglion cell axon guidance
Parent terms: is a regulation of retinal ganglion cell axon guidance; is a positive regulation of axon guidance
Regulates: positively regulates retinal ganglion cell axon guidance
Aspect: biological process
Evidence codes: ISS sequence or structural similarity

Genes annotated directly (1):
- atoh7 (atonal bHLH transcription factor 7): involved in, ISS
